MP_INCREASED_SPLEEN_RED_PULP_AMOUNT
Mus musculus, MSigDB 2026.2.Mm, Mammalian Phenotype Ontology

increase in the quantity of the parenchymatous tissue network of the spleen that consists of loose plates or cords (sinuses) infiltrated with red blood cells where most of the blood filtration occurs and degenerate erythrocytes are removed from the circulation

Exact source: MP:0008476

Members (51):
- Akap12 (A kinase anchor protein 12)
- Asl (argininosuccinate lyase)
- Bnip3l (BCL2/adenovirus E1B interacting protein 3-like)
- Cbl (Cbl proto-oncogene)
- Cd200 (CD200 molecule)
- Chd2 (chromodomain helicase DNA binding protein 2)
- Cpox (coproporphyrinogen oxidase)
- Dcc (DCC netrin 1 receptor)
- Epb41 (erythrocyte membrane protein band 4.1)
- Fads2 (fatty acid desaturase 2)
- Flt3 (FMS-like tyrosine kinase 3)
- Foxp3 (forkhead box P3)
- Ggct (gamma-glutamyl cyclotransferase)
- Hk1 (hexokinase 1)
- Il2 (interleukin 2)
- Irf8 (interferon regulatory factor 8)
- Jak2 (Janus kinase 2)
- Kif15 (kinesin family member 15)
- Lgals2 (lectin, galactose-binding, soluble 2)
- Myb (Myb proto-oncogene, transcription factor)
- Mybl1 (Myb proto-oncogene like 1)
- Nabp2 (nucleic acid binding protein 2)
- Nfkb2 (nuclear factor of kappa light polypeptide gene enhancer in B cells 2, p49/p100)
- Nmnat3 (nicotinamide nucleotide adenylyltransferase 3)
- Pgm3 (phosphoglucomutase 3)
- Prdx2 (peroxiredoxin 2)
- Prf1 (perforin 1 (pore forming protein))
- Prkab1 (protein kinase, AMP-activated, beta 1 non-catalytic subunit)
- Prkag1 (protein kinase, AMP-activated, gamma 1 non-catalytic subunit)
- Procr (protein C receptor, endothelial)
- Ptpn2 (protein tyrosine phosphatase, non-receptor type 2)
- Ptprc (protein tyrosine phosphatase receptor type C)
- Rasa3 (RAS p21 protein activator 3)
- Relb (Relb proto-oncogene, NFKB subunit)
- Ripk1 (receptor (TNFRSF)-interacting serine-threonine kinase 1)
- Sf3b1 (splicing factor 3b, subunit 1)
- Sh3bp2 (SH3-domain binding protein 2)
- Slc4a4 (solute carrier family 4 (anion exchanger), member 4)
- Slc7a7 (solute carrier family 7 (cationic amino acid transporter, y+ system), member 7)
- Socs1 (suppressor of cytokine signaling 1)
- Sos1 (SOS Ras/Rac guanine nucleotide exchange factor 1)
- Sptb (spectrin beta, erythrocytic)
- Stim1 (stromal interaction molecule 1)
- Tnfsf11 (tumor necrosis factor (ligand) superfamily, member 11)
- Tnip1 (TNFAIP3 interacting protein 1)
- Tpp2 (tripeptidyl peptidase II)
- Ttc7 (tetratricopeptide repeat domain 7)
- Uros (uroporphyrinogen III synthase)
- Vhl (von Hippel-Lindau tumor suppressor)
- Wipf1 (WAS/WASL interacting protein family, member 1)
- Zfpm1 (zinc finger protein, multitype 1)
